Organism: Homo sapiens
Source: DisGeNET, all sources
Class: Neoplastic Process

Score below 0.1, mostly text-mined (23):
CDKN2A, EGFR, TP53, H3P10, PIK3CA, CCNB1, CDH1, CTNNB1, DEFB4A, FGFR3, HIF1A, HPV6AI1, MAGEA2, PIK3CB, PIK3CD, PIK3CG, PRKDC, PTEN, SKP1, XRCC5, SMUG1, MAGEA2B, DEFB4B

Disease: Tonsillar Carcinoma
UMLS: C0558355
